Gene list: Small_Intestine-small intestine goblet cell
Species: Homo sapiens
Database: Harmonizome dataset Tabula Sapiens Gene-Cell Associations
Description: small intestine goblet cell from small intestine associated with CL_1000495 (Tabula Sapiens)
Set type: cell type
Association: gene-cell type associations by differential expression of gene across cell types
Measurement: gene expression by RNA-seq

Genes (100):
FCGBP, TFF3, SPINK4, GALNT8, REP15, ANO7, MUC2, CABP7, FER1L6, DEFA5, REG4, DEFA6, CLCA1, ITLN2, HES6, HEPACAM2, ST6GALNAC1, RETNLB, KIF19, CAPN9, SLC6A7, CACNA1F, TPSG1, ENTPD8, UMODL1,
ERN2, SACK1E, SYP, ATOH1, NPC1L1, NEURL1, GSDMB, CHRM4, CNGA3, TBX10, RAB26, P2RY4, ANO9, ABCA4, WNT9A, LTK, CHRNA5, DISP2, SYTL2, TRIM40, ZG16, SMPD3, ZNF804A, SPIRE2, CHST5,
HID1, ZDHHC11B, CATSPERG, ANKRD18A, MX2, BEST2, USP17L7, FOXA3, KRT20, EML6, CYP3A5, MYO15B, RGSL1, BCAS1, RAP1GAP, CDHR2, ATP2C2, WNK4, CDK11A, SLC12A8, XKR9, CRACR2A, CSRNP2, TMPRSS7, OASL,
BAIAP2L2, IL17REL, CCSER1, MALRD1, VIL1, DLL4, PKD1L3, PTPRH, DLL1, GALNT5, MICALL2, SCNN1A, GIPR, DNASE1, MST1R, MUC13, LRRC31, STARD10, SFI1, TBC1D32, DCST2, ST14, IL17RE, ADCK5, CCL24
